MEL-JUSO
Homo sapiens, Harmonizome dataset GDSC Cell Line Gene Expression Profiles

Human melanoma, established from the primary tumor of a 58-year-old woman with melanoma in 1977. (BRENDA Tissue and Enzyme Source Ontology, BTO_0001588)

Set type: cell line
Association: gene-cell line associations by differential expression of gene across cell lines
Measurement: gene expression by microarray

High expression (161):
SAP30BP, G3BP1, SNX24, FASTKD4, PRR7, CTNNA1, LRRFIP2, RRP9, CIITA, LMNA, SH3PXD2A, IL24, PLXNB3, JMJD6, PYGB, PLEC, NIPAL3, AGK, NGFR, XYLB, ADCK2, SEMA3B, GLRX2, ST6GALNAC2, NOX4,
MOSPD2, HMG20B, RCAN1, UBR4, MELTF, DAG1, LGALS3BP, ATOX1, PHLDA3, ADCY1, ARIH2, EVI5, TMEM115, RNF125, ENTPD6, PPP1R7, ITIH5, FAM86C1P, RASIP1, HLA-DMB, SH3BP5, KLF9, INPP5F, GARS1, DCPS,
SLC31A1, ARHGEF2, C1GALT1, TIMP2, BAP1, SLC26A6, GAS7, COQ4, SNRPB2, MYOZ2, DELE1, GRB2, CCNJL, RAB14, HLA-DPB1, KLKB1, BEST1, TBC1D16, STK10, RAD51C, USP36, CDC42EP4, DNAJC13, CEP70, CHCHD3,
TNC, TIMP3, HERC2, HSPA9, RNF14, RNF123, OSBPL10, MRPL58, WBP2, RAB4B, COLGALT1, NOL11, CSRP1, MAD1L1, TDRD12, ACOT7, COPG1, CDH19, ST3GAL4, HLA-DMA, UBE2M, PPM1F, NPAS2, NFE2L1, BCAS3,
SRP19, UQCRC1, MAP2K2, PRPSAP1, OXSR1, SCRN1, SH3TC1, ATP6V1E1, CD74, TRPV2, PLOD1, CECR7, VPS41, BFAR, MMP17, FAF2, MAGEC2, MMP8, EXOSC9, TPST1, SLC16A6, EXOG, SLC1A4, KCNG1, FKBP15,
MPG, KRR1, PRNP, CAMTA2, FAH, NABP2, TRIM2, PMP22, OGDH, ADAMTS9, ECM1, SLC4A2, LIF, HLA-DRB1, DHX30, ATP5PD, STK32B, GDF15, LRRC59, NUP85, CTSD, FNTB, ANKRD28, CST7, DDX56,
ITGA3, CHST3, SLC7A11, AP1S2, CCPG1, MICAL3, BFSP1, BLVRA, HOXB7, PPP1R15A, RXRG

Low expression (177):
SLC11A1, CLCN5, DNAI7, SLC26A3, CACNB2, IGLJ3, ZFP69B, PDK1, BLOC1S1, VPS37A, MED22, NAALAD2, TNFSF11, ZNF665, NUS1P3, OR2B6, MAPK12, KPNA5, EIF5, HMGCS1, GFOD3P, FGL1, CDC42EP1, ACAT2, SLC6A20,
SPINT2, MMP9, MORC2, GCHFR, DEXI, CITED2, HOXD11, ERCC4, F9, SERPINE1, IKZF5, CD300C, TM2D3, CNOT2, A4GALT, H4C1, SLC12A8, JMJD4, CAMK1G, H3C8, DHCR7, EIF4A3, UBL5, PDCD4, RGS16,
ZNF613, QSER1, PDIA2, ADAM12, PHGDH, MBL1P, MEST, DCHS2, SERHL, TEF, ZNF532, WNT3, ARHGDIG, CSN1S1, C1RL, PAH, COL26A1, ARNT, ZNF200, ZNF302, IVD, DGKA, USP11, VGLL3, ZNF207,
FLI1, CEACAM8, MDK, NEK3, PBX2, HSD17B8, ABAT, MCM3AP-AS1, DNASE2B, BCKDHB, SIRPG, GSC2, LOX, FOXA1, CD300A, PPP4R4, ATXN3, PTENP1, H2AC14, OASL, H3-3A, BCCIP, POGLUT2, SHC2, RNF32,
TTC22, PTGFR, LENEP, MAP7, CEACAM7, PCOTH, NLRP1, KIF21B, PODXL, SCARA3, PTPRS, PTGER2, GPR27, SLC5A3, SORBS3, UBAP1, F5, ADGRE3, OPRK1, SNRPE, RASSF4, ZSCAN18, PAFAH1B3, PPP1R13L, LRIG1,
SPON2, NRCAM, ZNF8, RGS11, PMF1, PPP1R1A, TRANK1, MRPS6, ANKRD12, GPA33, NPC1L1, MGST2, PKP2, YY1, OR52A1, CYP11A1, PRG4, GNG13, STK17B, OR1D2, NAP1L2, METTL9, CSTA, PRKCQ, EHMT1,
ASS1, USP29, GDF11, KCNIP2, H2BC9, PTGDS, RIT1, ACR, MTMR8, PSAT1, ZNF43, GFRA3, CSF2RA, HSD11B1, PLAAT2, PTPRCAP, RALGPS1, ANO3, CCR10, PRM1, AURKC, SEMA3A, FGF6, SLC25A42, INSL5,
THOC2, NDUFB1
